Factor: CREB3L4 (cAMP responsive element binding protein 3 like 4)
Species: Homo sapiens
Database: GTRD 20.06
Method: at least one ChIP-seq meta-cluster of the factor in the promoter, -1000 to +100 bp from the transcription start site

Bound genes (1553):
AAAS, AADACP1, AARS2, AASDH, AATF, ABHD11, ABI1, AC002310.2, AC004803.1, AC004895.1, AC005759.1, AC007881.3, AC008875.1, AC009126.1, AC009133.2, AC009133.4, AC009163.7, AC009812.1, AC009961.1, AC010201.1, AC010761.2, AC010976.1, AC010997.5, AC015795.1, AC015813.1,
AC020910.5, AC027763.2, AC044849.1, AC062015.1, AC068831.6, AC073263.2, AC073389.1, AC073508.3, AC074032.1, AC083843.2, AC090607.5, AC091271.1, AC092720.1, AC092941.1, AC092941.2, AC092944.1, AC093152.1, AC093249.2, AC093503.1, AC103952.1, AC112907.3, AC114956.3, AC118553.1, AC124067.4, AC127002.2,
AC130343.2, AC134349.1, AC138466.1, AC145285.6, AC245140.2, ACAA2, ACER2, ACKR2, ACOT11, ACP1, ACSL1, ACTR3B, ACTR8, ADGRG6, ADK, ADPGK, AFF1, AFG3L2, AGA, AGBL3, AGPAT1, AHCTF1, AHSA1, AIP, AIRIM,
AK6, AKAP8L, AKR1C3, AL020997.2, AL031665.2, AL035701.1, AL121820.2, AL133304.1, AL136301.1, AL158835.2, AL353708.1, AL354707.1, AL355112.1, AL356019.1, AL392172.1, AL590714.1, AL645608.1, AL732314.6, ALAD, ALDH18A1, ALDH6A1, ALG10, ALG3, ALG8, ALS2,
AMACR, AMDHD1, AMN1, AMN1-AS1, ANAPC1, ANKRD31, ANP32B, ANP32E, AP000692.2, AP001178.1, AP004609.3, AP2B1, AP5M1, APC, APTR, AREG, ARGLU1, ARHGAP11A, ARHGAP11B-DT, ARHGAP26, ARHGAP32, ARHGAP5, ARHGEF2, ARHGEF2-AS2, ARID1A,
ARL1, ARL4A, ARPC4, ARPC4-TTLL3, ARPC5, ARRDC4, ASB8, ASH2L, ASPH, ASRGL1, ATAD3A, ATAD3B, ATF6, ATG101, ATG16L1, ATL2, ATP5F1A, ATP5MC1, ATP5PB, ATP6V1A, ATP6V1D, ATRAID, ATXN2L, AURKA, AURKB,
B9D1, BAG6, BAP1, BAZ1B, BAZ2A, BCAR3, BCDIN3D, BCKDHA, BCL2L14, BCL2L15, BECN1, BET1L, BIRC2, BLVRB, BLZF1, BMAL1, BMPR1A, BNIP3L, BPTF, BRD2, BRIX1, BRK1, BSCL2, BTAF1, BTBD10,
BTD, BYSL, BZW1, C11orf98, C12orf57, C12orf60, C1orf74, C2CD3, C2orf76, C3orf52, CA11, CA13, CACYBP, CALM3, CAPG, CAPN8, CAPZA2, CARD19, CARD8, CARS2, CASKIN2, CASP2, CASP6, CASP9, CATIP-AS1,
CBFB, CCDC122, CCDC134, CCDC183, CCDC186, CCDC25, CCDC38, CCDC7, CCDC86, CCN2, CCNA2, CCNB2, CCND2, CCNG1, CCNJL, CCPG1, CCT4, CCT6A, CCT7, CD164, CD24, CD55, CDC25C, CDCA2, CDCA7,
CDCA7L, CDH11, CDK12, CDK2AP2, CDK4, CDK8, CDKN1B, CENPN, CENPO, CENPP, CENPX, CEP164, CEP350, CEP95, CETN3, CFAP52, CFAP61, CFDP1, CHAC1, CHD1, CHD2, CHEK1, CHMP1A, CIB1, CIMAP1B,
CIMIP6, CIRBP, CISD3, CITED2, CLCN3, CLCN6, CLDN7, CLIP1, CLNS1A, CLPTM1L, CLTB, CLTC, CMC1, CMC2, CNGA1, CNIH1, CNOT1, CNOT9, CNPY2, CNPY3, COA6, COA6-AS1, COG4, COIL, COL17A1,
COL1A1, COMMD1, COMMD4, COMMD6, COMMD8, COPS2, COPS8, COPS8-DT, COPZ1, COQ7, COQ7-DT, COQ8B, COX14, COX19, COX6B1, COX7A2L, COX7C, CPLANE1, CPSF4, CPT2, CR2, CREBZF, CRELD1, CRKL, CRNKL1,
CRTAP, CRYZL1, CSAD, CSF1, CSNK2A1, CSNK2A2, CSNK2B, CSTF1, CTDNEP1, CTNNA1, CTNS, CTSH, CUEDC2, CYB5A, CYP26B1, CYP2J2, CYP2S1, CYSRT1, CYTIP, DBI, DBNL, DCAF17, DCAF7, DCP1A, DCUN1D3,
DCXR, DCXR-DT, DDX17, DDX18, DDX23, DDX41, DDX5, DDX50, DDX54, DDX59, DDX6, DENR, DEPDC4, DEPDC5, DERL2, DERL3, DET1, DGAT2, DGCR8, DGKA, DHDDS, DHFR, DHFR2, DHPS, DIAPH1,
DICER1, DICER1-AS1, DIP2B, DIS3L2, DIXDC1, DMAC2L, DMAP1, DMXL2, DNAAF19, DNAAF5, DNAJA2, DNAJA2-DT, DNAJC16, DNAJC2, DNMT1, DNTTIP1, DOCK5, DOHH, DPH2, DPH3, DPM2, DRC3, DRC8, DRG2, DSG1-AS1,
DST, DUSP10, DUSP19, DUSP3, DYNLT1, DYRK3, EAPP, EBAG9, ECE1, ECE2, ECSIT, EDC3, EDRF1-DT, EED, EEF1A1, EEF1AKMT1, EFCAB14, EFL1, EFTUD2, EGLN2, EID2B, EIF2S1, EIF3B, EIF3E, EIF3H,
EIF4A2, EIF4EBP1, EIF4ENIF1, EIF6, ELMOD3, ELP3, ELP5, EMC10, EMG1, EMG1-1, ENO1, ENPP3, ENPP4, ENSG00000004866, ENSG00000120709, ENSG00000133961, ENSG00000137843, ENSG00000141979, ENSG00000144785, ENSG00000152926, ENSG00000158169, ENSG00000171570, ENSG00000180071, ENSG00000196826, ENSG00000197536,
ENSG00000204860, ENSG00000205464, ENSG00000212127, ENSG00000213904, ENSG00000214347, ENSG00000214900, ENSG00000223745, ENSG00000224897, ENSG00000225138, ENSG00000225173, ENSG00000225446, ENSG00000226853, ENSG00000226944, ENSG00000228791, ENSG00000229473, ENSG00000229666, ENSG00000229862, ENSG00000230530, ENSG00000230641, ENSG00000232298, ENSG00000232874, ENSG00000233396, ENSG00000235214, ENSG00000235354, ENSG00000235790,
ENSG00000242602, ENSG00000245750, ENSG00000246334, ENSG00000247199, ENSG00000247324, ENSG00000248275, ENSG00000249345, ENSG00000250061, ENSG00000250299, ENSG00000250522, ENSG00000250938, ENSG00000252139, ENSG00000252850, ENSG00000253603, ENSG00000253695, ENSG00000255139, ENSG00000255198, ENSG00000255432, ENSG00000255513, ENSG00000255790, ENSG00000255951, ENSG00000255992, ENSG00000256566, ENSG00000256742, ENSG00000257052,
ENSG00000257379, ENSG00000257839, ENSG00000258704, ENSG00000259467, ENSG00000260018, ENSG00000260352, ENSG00000261067, ENSG00000261459, ENSG00000261553, ENSG00000261884, ENSG00000262304, ENSG00000262728, ENSG00000263020, ENSG00000264920, ENSG00000267322, ENSG00000269921, ENSG00000270084, ENSG00000271361, ENSG00000271849, ENSG00000272162, ENSG00000272192, ENSG00000272524, ENSG00000272679, ENSG00000273571, ENSG00000275359,
ENSG00000277108, ENSG00000277460, ENSG00000277583, ENSG00000278144, ENSG00000279029, ENSG00000279035, ENSG00000279259, ENSG00000279754, ENSG00000279840, ENSG00000280571, ENSG00000280607, ENSG00000280987, ENTPD1-AS1, EPCAM, EPS8L3, ERC1, ERCC5, ERI2, ERV3-1, ERVK3-1, ESRP1, ESRP2, ESYT1, ETFBKMT, EVI5L,
EXOC5, EXOSC5, EZH2, FAM117B, FAM120AOS, FAM135A, FAM187A, FAM47E, FBXL20, FBXO15, FBXO16, FBXO28, FBXO38, FBXO8, FDPS, FEM1B, FERMT1, FGD5-AS1, FGD6, FHL1P1, FIP1L1, FKBP2, FLAD1, FLYWCH1, FLYWCH2,
FNDC3A, FNDC3B, FNTB, FOSL1, FOXA2, FOXN2, FOXP2, FOXP4, FOXP4-AS1, FPGT, FPGT-TNNI3K, FTO, FUT4, FUZ, G3BP2, GALNT10, GALNT7, GAPVD1, GARIN5A, GAS5, GATAD2B, GBF1, GCDH, GCFC2, GCN1,
GCNT3, GDAP1, GDF9, GEMIN2, GEMIN8, GFI1, GFM1, GGA2, GHET1, GINS1, GINS4, GLCE, GLG1, GLO1, GLUL, GLYCTK, GNG5, GOLGA3, GOLGA5, GOLGA7, GOT1, GOT1-DT, GOT2, GPAM, GPANK1,
GPATCH2, GPBP1L1, GPR155, GPR161, GPRC5A, GRAMD2B, GRHL3, GRHPR, GRK4, GSK3B, GSK3B-DT, GTF2A1, GTF2F1, GTF3C4, GUK1, GULP1, GUSB, GZF1, H2AC11, H2AC12, H2AC14, H2AC8, H2AJ, H2AZ2, H2AZ2-DT,
H2BC11, H2BC14, H2BC8, H2BC9, H3-3B, H3C10, H3C12, H4C13, HACD3, HACL1, HADH, HAT1, HAUS2, HAUS6, HAX1, HBP1, HDDC3, HECTD4, HELQ, HERC1, HERC4, HIF1AN, HIGD1A, HIRA, HMGN4,
HMGXB3, HNRNPA3, HNRNPC, HNRNPK, HOMER1, HOXA1, HOXB-AS3, HOXB3, HOXC-AS2, HPF1, HS1BP3, HSD17B12, HSP90B1, HSPBAP1, HSPD1, HSPE1, HSPE1-MOB4, HTATIP2, IBTK, ID2, ID2-AS1, IDE, IER3, IFT74, IL6R,
ILF2, INAVA, INKA2, INO80, INTS2, IQANK1, IRAK4, IRF2BP1, IRGQ, ISCA1, ISG15, ISOC1, ITGA6, ITK, ITPKA, ITPRID2, ITPRIP, ITSN1, JMJD1C, JMY, KANSL1, KAT5, KAZALD1, KAZALD1-DT, KBTBD4,
KCNAB2, KCTD21, KCTD7, KCTD9, KDM2B, KDM4A, KDM4B, KIAA1217, KIF27, KIF2C, KIF3A, KIF9, KITLG, KLC2, KLF5, KLHDC10, KLHDC2, KLHL18, KMT5A, KNSTRN, KPNA3, KRT8, L2HGDH, LACC1, LARS1,
LAS1L, LCA5, LCORL, LEAP2, LGR4, LIN52, LINC-PINT, LINC00910, LINC01003, LINC01089, LINC01144, LINC01635, LINC02253, LINC02331, LINC02361, LINC02482, LINC02609, LINC02756, LINC03014, LINC03015, LIPE, LLGL2, LMNB1, LMNB1-DT, LMO7,
LMTK2, LOC100288637, LOC101927769, LOC101927993, LOC101929566, LOC105370777, LOC105371062, LOC107986277, LOC124900275, LOC124900291, LOC124900562, LOC124902280, LOC124903629, LOC124903956, LOXL3, LRPPRC, LRRC14, LRRC28, LRRC40, LRRC45, LRRC57, LRRC66, LRRIQ3, LSG1, LTBP1,
LTBP3, LY75, LY75-CD302, LYRM1, MAGEF1, MAIP1, MAL2, MAN1B1, MAN1B1-DT, MAN2A1, MAN2C1, MAP1A, MAP3K6, MAP4K2, MAP4K3, MAPK14, MARCHF3, MARCHF7, MAST4, MATCAP2, MAZ, MBD1, MBNL1, MBTPS1, MCM5,
MCM6, MCRIP2, MED1, MED15, MED20, MED22, MED23, MED26, MEST, MET, METTL16, METTL26, METTL3, METTL8, MFSD11, MGAT2, MGST3, MIA2, MIA2-AS1, MIF4GD, MIF4GD-DT, MIMS1, MINDY2, MINDY2-DT, MIR194-2HG,
MIR4521, MIR4664, MIR6790, MIS12, MIS18BP1, MLEC, MMAB, MNS1, MPC1, MPHOSPH9, MRFAP1, MRFAP1L2, MRPL39, MRPL40, MRPL51, MRPL52, MRPL9, MRPS15, MRPS18C, MRPS23, MRPS30, MRPS30-DT, MRPS31, MSANTD4, MSH3,
MSI2, MSMO1, MTERF4, MTHFD1, MTHFD2, MTHFR, MTIF2, MTMR12, MTRFR, MUC1, MUC13, MVD, MVK, MXI1, MYBPC1, MYG1, MYO1D, N4BP2L2, NAA50, NAALADL2, NAB1, NAGK, NANS, NASP, NAXE,
NBAS, NCEH1, NCOA4, NDUFAF4, NDUFAF8, NDUFB4, NDUFC2, NDUFC2-KCTD14, NDUFS2, NDUFS3, NDUFS4, NDUFV2, NEAT1, NEDD1, NEDD4, NEK2, NELFA, NEMP1, NET1, NFE2L2, NFE2L3, NFKBIZ, NFX1, NGDN, NIPA1,
NIPAL1, NKIRAS1, NKIRAS2, NKTR, NLK, NLN, NME7, NOL11, NOL8, NOP14, NOS2, NOX1, NPC1, NPM3, NR2C2, NRN1, NSUN3, NUB1, NUCLEOLIN, NUDC, NUDT16, NUDT16-DT, NUP35, NUP85, NUP93,
NUP93-DT, NUSAP1, NUTF2, NXT1, OAT, OAZ2, OAZ3, OIP5, OLMALINC, OSBP, OSBPL10, OSBPL3, OSER1, OSER1-DT, OXA1L, OXA1L-DT, P4HB, PAFAH1B1, PAFAH2, PARN, PARP16, PARP2, PAXBP1, PAXIP1, PBLD,
PCBP2, PCF11, PCGF1, PCGF6, PCNA, PCSK9, PDE6D, PDE7A, PDHB, PDK1, PDSS2, PDXDC1, PDXP, PDXP-DT, PEF1, PELP1, PELP1-DT, PER1, PEX16, PFDN4, PGP, PGRMC2, PHAX, PHB2, PHF7,
PHKB, PHLDA1, PHLDA1-AS1, PHPT1, PHYKPL, PI4K2A, PICK1, PIERCE2, PIGG, PIGO, PIK3C2B, PIM1, PIMREG, PINX1, PITPNB, PIWIL4, PKM, PKNOX1, PKP4, PLA2G6, PLAA, PLBD1, PLEKHA8P1, PLEKHG2, PLEKHJ1,
PLK3, PLPP6, PLXDC1, PMEL, PMVK, PNPLA6, PNPLA8, POFUT4, POLD2, POLH, POLR2D, POMP, POP5, POT1, PPA1, PPAN, PPAN-P2RY11, PPIA, PPIB, PPIC, PPIL2, PPIL4, PPM1D, PPME1, PPP1R37,
PPP2R3B, PPP5D1P, PPP6R1, PRADC1, PRCC, PRCP, PRELID2, PRH1, PRH1-PRR4, PRKAG1, PRLR, PRMT2, PRMT7, PROS1, PRPF19, PRPF8, PRR13, PRR15L, PRR4, PRR5L, PRR7, PSD3, PSMA5, PSMB10, PSMB7,
PSMC2, PSMC4, PSMD3, PSMD6, PSMD8, PSME3, PSMF1, PSMG4, PSPH, PTBP1, PTCD1, PTEN, PTGER4, PTGES2, PTGES2-DT, PTMA, PTOV1, PTPN4, PTPRK, PTPRO, PTRH2, PTRHD1, PUM1, PUS1, PUS7L,
PWWP2A, PYM1, QRSL1, R3HCC1L, R3HDM1, R3HDM2, RAB10, RAB14, RAB21, RAB37, RAB3A, RAB4B, RAB5A, RAB5B, RAB5IF, RABEPK, RABGAP1, RABGAP1L, RABGAP1L-DT, RABGEF1, RACK1, RAD1, RAD17, RAD51, RAD51-AS1,
RAD52, RAD54B, RALB, RANBP2, RASA1, RASSF6, RBIS, RBM22, RBM4, RBM47, RBSN, RC3H1, RCCD1, RDH10, REPIN1, REPS1, RESF1, REXO4, REXO5, RFC5, RGL1, RHBDD1, RHOA, RHOC, RHOF,
RIC8A, RIGI, RIOK1, RIOX1, RIPK1, RITA1, RLIG1, RMI1, RN7SKP134, RN7SKP192, RN7SL181P, RN7SL346P, RNA5SP146, RNASEH1, RNF145, RNF207, RNF212B, RNF32, RNF32-DT, RNF44, RNF5, RNFT2, RNMT, RNU2-17P, RNU2-2,
RNU5E-6P, RNU6-1301P, RNU6-2, RNU6-502P, RNU6-952P, RNVU1-2, RNVU1-6, RNY1, RNY3, RNY4, ROCK2, RPGRIP1L, RPL10, RPL10A, RPL15, RPL17, RPL17-C18orf32, RPL21, RPL24, RPL27, RPL3, RPL36AL, RPL7, RPL7A, RPP38,
RPPH1, RPS18, RPS19, RPS2, RPS20, RPS21, RPS23, RPS24, RPS3, RPUSD4, RRBP1, RRM1, RRM2, RSBN1L, RTN4, RTN4IP1, RTRAF, RTTN, RUFY1, S100A16, SACM1L, SAE1, SAMM50, SAMTOR, SAP30L,
SAP30L-AS1, SAR1B, SARAF, SAV1, SAXO2, SCAMP5, SCAPER, SCARNA17, SCLY, SCO2, SCOC, SCP2, SDE2, SDHAF1, SDHC, SEC62, SECISBP2L, SELENOK, SET, SETD1B, SETD6, SETD9, SETDB1, SF3A2, SF3B1,
SF3B3, SF3B6, SFI1, SFPQ, SFXN5, SGSM2, SH2D6, SH3BGRL3, SH3D19, SH3RF2, SH3YL1, SHPK, SIPA1L1, SIPA1L1-AS1, SIRAL1, SKA3, SKIC8, SLC12A6, SLC12A9, SLC16A6, SLC18B1, SLC25A36, SLC25A42, SLC25A46, SLC35A3,
SLC35B1, SLC35E3, SLC36A1, SLC38A9, SLC39A8, SLC41A2, SLC49A4, SLC50A1, SLC52A3, SLC5A2, SLC5A6, SLC60A2, SLC60A2-DT, SLC61A1, SLC66A3, SLC7A11, SLC7A6OS, SLC7A7, SLC9A3-OT1, SLCO2B1, SMAD3-AS1, SMARCA2, SMARCA4, SMARCAD1, SMARCAD1-DT,
SMARCAL1, SMARCE1, SMG1, SMIM14, SMIM31, SNAI3-AS1, SNHG15, SNHG21, SNHG29, SNHG8, SNORA24, SNORA73A, SNORA74D, SNORA78, SNORD110, SNORD15A, SNORD16, SNORD18A, SNORD43, SNORD49A, SNORD54, SNORD58B, SNORD95, SNRNP70, SNX11,
SNX12, SNX13, SNX8, SP1, SP2, SPATA17, SPCS3-AS1, SPNS1, SPRED2, SPRING1, SPRY1, SPRY4, SPTBN4, SQSTM1, SRA1, SRD5A3-AS1, SREK1, SRP54, SRRM5, SRRT, SRSF11, SRSF2, SRSF6, SSBP2, SSU72,
ST7-AS1, ST7-OT4, ST7L, STAT1, STAT3, STK3, STOML2, STRN3, STX12, STX19, STX8, STXBP5-AS1, SUPT4H1, SURF6, SYVN1, SZRD1, TADA3, TAF9, TAFA2, TBC1D14, TBC1D22A, TBCCD1, TBL1XR1, TBX3, TBX6,
TCERG1, TCF3, TCTA, TEPSIN, TEX30, TFB1M, TGIF1, THAP6, THBS4, THEM4, THRAP3, TICAM1, TIGD6, TIMM10, TIMM21, TIMM22, TIMM44, TIPIN, TM2D3, TM7SF3, TM9SF1, TM9SF4, TMC1, TMCC1, TMED5,
TMEM106C, TMEM115, TMEM14B, TMEM14B-DT, TMEM165, TMEM167B, TMEM167B-DT, TMEM209, TMEM222, TMEM232, TMEM259, TMEM267, TMEM65, TMEM69, TMEM87B, TMPO, TNFSF9, TNPO3, TNRC18, TNRC6A, TOM1L2, TP53BP1, TPGS1, TPI1P2, TRA2A,
TRA2B, TRAF4, TRIB1, TRIM31, TRIM52, TRIO, TSEN54, TSN, TSPAN1, TSPAN12, TSR1, TSTD3, TTC1, TTC23, TTC28-AS1, TTC41P, TTC5, TTC8, TTF2, TUBGCP5, TXLNA, TYMS, TYW5, UBE2C, UBE2I,
UBE2V1, UBE3D, UBIAD1, UBL3, UBN2, UBR5, UCHL3, UGP2, ULBP3, ULK3, UNC13D, UNC93B1, UNK, UQCRQ, USE1, USP1, USP12, USP15, USP21, USP30, USP34, USP35, USP37, USP38, USP45,
USP53, USP54, UTP23, UTP3, VIPAS39, VMP1, VOPP1, VPS18, VPS28, VPS33B, VPS33B-DT, VPS45, VPS52, VPS9D1, VSIG10, VTA1, VWA8, WBP1, WBP11, WDR35, WDR35-DT, WDR55, WDR62, WDR73, WDR74,
WDR77, WDR82, WFDC3, WHRN, WNK1, WWP2, XPO5, XPOT, XRCC4, XRCC5, XXYLT1, YBX1, YEATS4, YIPF1, YJU2B, YTHDC2, YWHAQ, Y_RNA, ZBED5, ZBED5-AS1, ZBED8L, ZBTB10, ZBTB11, ZBTB14, ZBTB20,
ZBTB35, ZBTB43, ZBTB45, ZC3H10, ZC3H15, ZC3H18, ZC3H4, ZC3H7A, ZCCHC8, ZDHHC17, ZDHHC5, ZDHHC8BP, ZEB2, ZFAND3, ZFP36, ZFP36L1, ZFP64, ZFP90, ZFYVE26, ZKSCAN1, ZNF181, ZNF23, ZNF276, ZNF282, ZNF317,
ZNF322, ZNF343, ZNF384, ZNF391, ZNF394, ZNF425, ZNF555, ZNF564, ZNF576, ZNF616, ZNF628, ZNF639, ZNF646, ZNF668, ZNF688, ZNF689, ZNF721, ZNF740, ZNF747-DT, ZNF77, ZNF785, ZNF79, ZNF860, ZNHIT6, ZRANB3,
ZSWIM4, ZWINT, ZZZ3
